# transepithelial chloride transport (GO:0030321)

Organism: Homo sapiens
Source: miEAA, GO Annotations indirect mature

microRNAs (133):
hsa-let-7b-5p, hsa-let-7c-5p, hsa-miR-106a-3p, hsa-miR-106a-5p, hsa-miR-106b-5p, hsa-miR-1236-3p, hsa-miR-125a-5p, hsa-miR-129-5p, hsa-miR-138-1-3p, hsa-miR-140-5p, hsa-miR-149-5p, hsa-miR-155-5p, hsa-miR-16-5p, hsa-miR-17-5p, hsa-miR-1908-5p, hsa-miR-190a-3p, hsa-miR-1914-3p, hsa-miR-200b-3p, hsa-miR-200c-3p, hsa-miR-208a-5p, hsa-miR-208b-5p, hsa-miR-20a-5p, hsa-miR-20b-5p, hsa-miR-217-5p, hsa-miR-26b-5p,
hsa-miR-302a-3p, hsa-miR-302b-3p, hsa-miR-302c-3p, hsa-miR-302d-3p, hsa-miR-302e, hsa-miR-3064-5p, hsa-miR-30a-5p, hsa-miR-3151-3p, hsa-miR-3180, hsa-miR-3180-3p, hsa-miR-3184-5p, hsa-miR-3191-3p, hsa-miR-3196, hsa-miR-328-5p, hsa-miR-329-3p, hsa-miR-3609, hsa-miR-362-3p, hsa-miR-3672, hsa-miR-369-3p, hsa-miR-370-5p, hsa-miR-372-3p, hsa-miR-373-3p, hsa-miR-374b-5p, hsa-miR-377-3p, hsa-miR-3929,
hsa-miR-3941, hsa-miR-410-3p, hsa-miR-423-5p, hsa-miR-429, hsa-miR-4292, hsa-miR-4308, hsa-miR-4418, hsa-miR-4421, hsa-miR-4478, hsa-miR-4524a-3p, hsa-miR-4667-3p, hsa-miR-4706, hsa-miR-4719, hsa-miR-4749-5p, hsa-miR-4789-5p, hsa-miR-4794, hsa-miR-4796-3p, hsa-miR-5011-5p, hsa-miR-509-3-5p, hsa-miR-509-5p, hsa-miR-515-5p, hsa-miR-5194, hsa-miR-5195-5p, hsa-miR-519d-3p, hsa-miR-519d-5p,
hsa-miR-519e-5p, hsa-miR-520a-3p, hsa-miR-520b-3p, hsa-miR-520c-3p, hsa-miR-520d-3p, hsa-miR-520e-3p, hsa-miR-520f-3p, hsa-miR-526b-3p, hsa-miR-548ah-5p, hsa-miR-5579-3p, hsa-miR-5580-3p, hsa-miR-5695, hsa-miR-5699-3p, hsa-miR-593-3p, hsa-miR-603, hsa-miR-6077, hsa-miR-6083, hsa-miR-624-3p, hsa-miR-6504-3p, hsa-miR-6504-5p, hsa-miR-6515-3p, hsa-miR-660-3p, hsa-miR-663a, hsa-miR-664a-5p, hsa-miR-665,
hsa-miR-6734-5p, hsa-miR-6738-5p, hsa-miR-6748-3p, hsa-miR-6787-5p, hsa-miR-6791-5p, hsa-miR-6795-5p, hsa-miR-6798-3p, hsa-miR-6807-3p, hsa-miR-6816-5p, hsa-miR-6817-3p, hsa-miR-6818-3p, hsa-miR-6822-3p, hsa-miR-6835-5p, hsa-miR-6864-3p, hsa-miR-6873-3p, hsa-miR-6881-5p, hsa-miR-6882-3p, hsa-miR-6885-5p, hsa-miR-6887-3p, hsa-miR-6887-5p, hsa-miR-6895-3p, hsa-miR-7109-5p, hsa-miR-7110-3p, hsa-miR-7160-5p, hsa-miR-760,
hsa-miR-769-3p, hsa-miR-8055, hsa-miR-8057, hsa-miR-8084, hsa-miR-8485, hsa-miR-93-5p, hsa-miR-935, hsa-miR-942-5p
